ZNF596
Homo sapiens, miEAA, NPInter mature

microRNAs (4):
hsa-miR-20b-3p, hsa-miR-548v, hsa-miR-223-3p, hsa-miR-567
